# Misc_164, allen brain

Organism: Homo sapiens
Source: Human Reference Atlas ASCT+B tables
Organ: allen brain
References: Siletti, Kimberly et al. 2022. "Transcriptomic diversity of cell types across the adult human brain." bioRxiv. https://doi.org/10.1101/2022.10.12.511898; https://doi.org/10.1101/2022.10.12.511898

Gene markers (4):
LINC01482, RP11-369E15.3, LINC01885, LINC02653

Located in: gray matter of forebrain
